# Molluscum contagiosum virus subtype 1 MC049L (gene: MC049L)

Organism: Homo sapiens
Source: Enrichr library Virus-Host PPI P-HIPSTer 2020
Set type: human proteins that interact, or are predicted to interact, with a virus or viral protein
Resource: http://phipster.org/

Genes (62):
ARHGEF4, BAG6, BAG3, ELAVL1, FN1, SUMO1, UBTD1, SF3A1, IQUB, PSMD4, RAD23B, MSN, SENP1, EPB41, RPS27A, UBC, HSP90AA1, HSP90AB1, EZR, VCAM1, B2M, HSPA5, TMUB2, TRIB3, GRB2,
CDK2, YWHAH, YWHAZ, ARRB2, YWHAB, NEDD8, STAT3, YWHAQ, CSNK2A1, LILRB1, YWHAE, UBQLN2, SUMO3, APP, PFAS, AP2A1, YWHAG, EPB41L5, TRIM28, GSK3B, UBB, BRCA1, UBD, SRC, STAT1,
EP300, JAK1, PTK2, TARS1, KIR3DS1, SFN, SQSTM1, CD8A, LILRB2, SUMO2, ISG15, ATM
